GO term: ionotropic glutamate receptor binding
Species: Danio rerio
Database: Gene Ontology annotations
Description: Binding to an ionotropic glutamate receptor. Ionotropic glutamate receptors bind glutamate and exert an effect through the regulation of ion channels.
Identifier: GO:0035255
Parent terms: is a glutamate receptor binding
Aspect: molecular function
Evidence codes: IBA biological aspect of ancestor

Genes annotated directly: enables, IBA (9):
dlg1a dlg1b dlg2 dlg4b neto1l neto2a neto2b shank2b shank3b
